Decreased urinary lysyl-pyridinoline-hydroxylysyl-pyridinoline ratio
Homo sapiens, Human Phenotype Ontology gene annotations

A decreased amount of the urinary cross-links lysyl-pyridinoline (LP, or deoxypyridinoline DPD) as compared to hydroxylysyl-pyridinoline (HP, or pyridinoline PYD). Both are established biochemical markers of osteoclastic bone resorption and collagen degradation.

Identifier: HP:0034006
Parent terms: is a Abnormal urine metabolite level

Genes with this phenotype in their diseases (1):
- PLOD1 (procollagen-lysine,2-oxoglutarate 5-dioxygenase 1): Ehlers-Danlos syndrome, kyphoscoliotic type 1 (OMIM:225400, 15/15)
